GO term: gap junction hemi-channel activity
Species: Bos taurus
Database: Gene Ontology annotations
Description: A wide pore channel activity that enables the transport of a solute across a membrane via a gap junction hemi-channel. Two gap junction hemi-channels coupled together form a complete gap junction.
Identifier: GO:0055077
Synonyms: connexon channel activity
Parent terms: is a wide pore channel activity; part of gap junction channel activity
Aspect: molecular function
Evidence codes: IEA electronic annotation; ISS sequence or structural similarity

Genes annotated directly (4):
- GJA1 (gap junction protein alpha 1): enables, ISS; IEA
- GJA3 (gap junction protein alpha 3): enables, ISS; IEA
- GJA5 (gap junction protein alpha 5): enables, IEA
- PANX3 (pannexin 3): enables, IEA
